Experiment (factor, cell type, genome): CTCF SKELETALMUSCLEMYOBLAST HG19
Species: Homo sapiens
Database: ChEA3, ENCODE ChIP-seq library
Content: genes bound by the factor in one ENCODE ChIP-seq experiment

Putative targets (1808):
WDR18, ESR1, GPR37L1, PSMA3, PGAM1, MIS18BP1, LOH12CR2, CREB3, SLC27A2, NCEH1, EIF2D, MIMS1, ERP29, IQCB1, CAPN1, CEP120, MACC1, IRF1, POLR2D, GPRC5B, MIEN1, COBLL1, CRB2, KCTD12, NAA20,
ABHD3, EP300, KDM3B, DAZAP2, NADK2, BIRC3, MTCH2, SLC25A37, ARL2, SEC31A, ARSK, ITGA10, EXT2, PCDHB5, PDZD9, SLC35G2, SEPTIN7P2, NECAP2, VPS13C, ZNF425, JADE1, IWS1, ENDOD1, F5, ITGA1,
SPECC1L, ASAP3, COPS2, PTPN4, PDE4A, DUSP12, EDEM2, ADD2, RANBP9, WSCD2, NUDT21, CPNE3, PCP4, CILK1, FAM199X, BOLL, SF3A3, TEN1-CDK3, RP9P, PAK6, FHIP2B, NOXA1, METTL5, SNRPE, HTT-AS,
SH3BGRL3, BTBD18, RERE, SGPL1, SRRT, SPATS2, ADORA2B, EI24, INTS1, TRA2B, CDC42SE1, MAPT, MYBBP1A, ZNF280C, CCZ1, SEC62, UBR3, TSPAN16, CDC25B, GGNBP1, RABGGTA, SLC37A4, POLR1F, EARS2, JSRP1,
CAMLG, RWDD3, FRY, LAPTM4B, TFPI, LRRC8C, CENPF, CAD, ACKR3, TBCA, ROMO1, SFRP4, ZNF638, NUMB, MLLT11, PRKCA, PHKG1, GUCY1B1, CAGE1, TRIM14, GPR156, MELTF, HSPH1, RAD51D, SSBP4,
PRRC2C, IRAK4, CGRRF1, NDST3, MIR138-1, HADHB, KIFBP, NSMCE1, USF3, GAA, SPATA2L, TMEM51, PPP4R3B, RAB8A, UBE2L6, HMGN4, UTP6, ZC3H13, PCDHA1, ALDH5A1, HSD3B7, STX8, SMAD3, ULK2, FAM131C,
AZIN2, ATOX1, ZNF555, C1GALT1C1, PDRG1, POLR2J, REEP4, ERBB3, GGT7, ABCA15P, COMMD8, RGS9, MELTF-AS1, PLOD2, SRP19, IARS1, SARAF, NLRX1, C1S, ZNF554, SPECC1, COL6A4P1, SNAI3-AS1, ARMC10, PKIG,
ZNF594, SH3BGRL, HLCS, EAPP, SLC6A15, SCN3A, NRIP2, MAPK1IP1L, CBLN2, CARD8, LSM11, N4BP1, UBASH3B, TRAPPC11, LINC00111, EXD3, GOT2, ERCC6L2-AS1, KIAA0232, MIR24-1, QRFP, ANKFY1, PTPRE, PTPRK, PIK3IP1,
SULF2, LINC00473, PRKAG2, ZNF691, KCTD18, NAPB, CHN1, HSPA4L, ANXA7, MTMR6, ZNF697, MTMR9LP, MYBPC1, PPIH, EPDR1, ZNF384, EFNA5, RSBN1L, SNAPIN, LUC7L2, TCHP, SENP7, GRK4, DYNLL1, MYH10,
SIRT4, TIPARP-AS1, AARS2, LYPD6, RASGRP1, NDC1, GFM1, PSMD8, CHD9, ABR, C1QBP, MOB1B, PARP3, SNX7, GAMT, SVIL, RCAN2, OGFOD1, THAP6, PIR, RPL37, ZNF607, DENND6B, SRSF9, CYP2U1,
BARX2, CRYBB2P1, KIAA1191, UBL7, GDF15, PCDHA2, NOMO2, ABCA17P, RNF7, PTGER1, EDAR, CDK20, STRADA, PRPF40B, WDFY3-AS2, LRIF1, SYNM, GSTA2, ZNF114, HMSD, GOLM1, RBM48, SRGAP3, FAM3C, RPL26L1,
CCDC7, ADCK5, CITED2, TIMCC, SLC24A3, CAMK2D, CD80, KLHL3, CUTC, KRI1, P4HTM, TLR10, IQGAP2, RFT1, MIR152, ENTPD3-AS1, TMEM184A, GYG1, AKAP1, TTLL4, CEBPB, MBD2, AQP3, SNX3, RIMS1,
NUP160, SLC9A5, SCAF8, HSD17B6, POLR3GL, VTI1A, STIM2, PSMB4, ZNF268, BNIP3L, GSTP1, ZNF674, RNMT, MIR3196, PROSER1, RAET1K, BPGM, RGS2, ANKRD31, MFSD11, DHRS7, RAB14, EAF2, TMCO1, DOP1A,
ATP13A1, HIC1, MYH7B, MIR100HG, WNT5A, CD99P1, PELI1, USPL1, GPR21, TAFA2, DPP8, WRAP73, RNF216P1, ZDHHC7, BBS10, GRPR, IRF9, TLCD5, MIR3939, MED22, FASTKD2, TGOLN2, LANCL1, NLN, ZNF786,
GTPBP10, DPH7, SCO1, VPS13A, HOXC10, NDFIP2, SGCE, BMP2K, ZSCAN12, PCDHGA11, TRIOBP, ZBTB6, HEBP2, MCEE, POLDIP3, SPARC, CELF1, MOV10, EEF1AKMT2, ANGPT2, IFI35, NEK4, TLCD1, CASK, ESCO1,
PRICKLE2, MIR197, WDHD1, ODAD3, TGDS, NAA80, ABCD2, PSMG2, NIP7, ADGRG6, TNS1, RSBN1, UBE2Z, EOMES, DENR, RNF6, ZNF180, PGAP2, PIGH, GRAMD1C, MMP17, FAM171A2, SLC11A2, BATF2, MOB3B,
PKN2, MAPK14, COPS5, KITLG, TOR1AIP2, TXNRD1, MRPL38, DPEP3, FLNA, DSTYK, MAGED1, MARCHF7, SGSM3, CNIH1, NCOR1, SF1, NOCT, ANKS6, SRM, SGK1, SPAST, MEST, ZCCHC8, ANKRD52, NFKBIL1,
PRKAB2, BMP1, IL6ST, BCOR, VPS25, RAB6A, UBFD1, ZNF83, IGBP1, EXTL3, AURKAIP1, LRRC4C, PPP1R3A, COX15, UBE2O, HS1BP3, KIF20B, SLC48A1, CUX1, CPNE4, HAUS6, C1QL4, TBC1D19, ASF1A, ATG4A,
OSBPL6, ARL8B, TMSB4Y, TRAF6, ACCS, TMEM97, MIR3074, RHOT2, MAT1A, GPR3, RNF217-AS1, ZNF502, TEN1, CLASP2, PFDN4, ZNF346, TOX4, FOXN2, ZBTB11, TRPC4AP, ARHGDIA, AHCTF1, DNMBP, NCAPD2, PRDM4,
SLC25A5-AS1, MRPL23, ANXA2P2, FBXL7, PCDHGC3, EHD3, F10, LRRC71, KCTD6, OAF, FGF7, SNORA17A, EMC9, WIF1, SMPDL3B, PAK1, FITM2, PCDHB13, C2CD5, GOLPH3L, UBAC2-AS1, MS4A15, LINC00240, CCND1, FUCA1,
CEMIP, FRG1, BLOC1S5-TXNDC5, ZNF354C, ECSIT, NRIP1, ERCC5, RNF216, H4C4, RBM19, FHIP2A, CHMP5, VPS45, LIN9, HACL2, KCNC1, EFCAB7, SNAR-G1, SLC25A36, DEF6, COXFA4L2, SPG11, TXLNB, TMEM128, SEMA3G,
ALDH7A1, TUBA1A, NELFA, ATXN7L1, SETD1A, JDP2, KRTCAP2, DNMT3B, TRO, PPP1CB, XTBD1, AANAT, HINT3, SNORD111B, MARS1, IFI27L2, EPS8, OAZ1, SIKE1, ACAT1, SCAP, FAM66B, MRPS33, GALNT14, DGKH,
BRD7, BECN1, RPL28, KLHDC2, MED25, ULK3, HS3ST1, WBP2, ZC3H7B, GCH1, ZNF649, C2CD3, ANKRD44, GLB1L3, USP42, THYN1, TM7SF3, MTFR2, DMAC2, CENPV, RPS20, AKAP17A, CAPNS1, NGFR, SLC25A22,
UBE2D1, SH3GLB1, NAE1, NIPSNAP2, FAM133B, DHRS13, COPG1, NOM1, HEXIM2, SNX19, TAF12, CSNK1G2, CCDC59, METTL14, RNF141, AP2A2, DTWD2, PCDHA13, TMBIM1, CCNL1, IZUMO4, GPR176, CCDC149, HADHA, TAF1C,
LINC00114, TARS2, DOC2GP, YTHDF2, SUMF2, AADAT, SOCS2, ECHDC2, POLR3E, CEBPA, TSPAN6, FASTKD5, EFHD1, DET1, SECISBP2L, PTPRU, YKT6, ITPK1, NKIRAS1, RWDD4, SEC14L1, COMTD1, NTAN1, IRAK2, THAP2,
PACC1, SWAP70, SH3PXD2A, DNM1L, TPST1, DGAT1, EIF3E, PRSS50, IER2, ADAP1, RIF1, MFAP3L, NUP54, TMOD4, DDHD2, PTPN9, HNRNPUL1, RNF123, MKNK2, GLTP, GEMIN7, TMEM106C, U2AF2, APBA3, CD274,
ATAD2B, ADAM32, MIR636, LRWD1, ZNF285, GPR37, RCC2, MED17, RSF1, ACTA2, DDX20, RAI14, TMCO6, GTF2H2C_2, FAM171B, PCDHA12, FLT3LG, PCDHB18P, PSMB5, NRBF2, DAPK1, ULBP1, ZNF785, RNF224, EXOSC1,
CDC37L1, ABCD4, PTGS2, LRIG3, RFESD, GPATCH2, PCDHA4, RPL3, PARP1, PIH1D1, MORN4, MAU2, CCDC163, PTP4A2, HDDC3, LRRC59, ZC3H15, TK1, SLC22A17, TIMM8B, RNF215, ZNF282, GSTZ1, THOC2, BCAR3,
CCT5, CDC42BPG, ATG16L1, ATP6V1G2, CXCL3, EIF4EBP3, TPH2, HEXB, ANO6, POLR3B, PDE4DIP, PDCL3, HEMK2, NMB, TAB1, PDCD11, GRIK4, GCHFR, ZNF551, CD55, KPNA5, MTIF2, B4GALNT1, NSMAF, SGCZ,
RPSA, PABPC4, WDR41, LRRTM3, APBB1, ERICH6, CYB5B, NDUFC2, FAT4, RGS20, PSMC1, RBM34, SHTN1, MBNL3, PPT1, BCL7C, MUS81, DEFB1, MRC2, NDUFC2-KCTD14, KHDC4, ABCB7, GJC3, CATSPERD, ZNF585A,
PPP1R14A, ENDOG, KCNF1, CDS2, MIR4729, NUCB1, NMT2, PPP1R37, RGPD8, TUBGCP5, SFTA1P, SLC19A2, RPS4X, RGS7BP, LPIN1, INTS3, HOMER1, ATP6V0E2, NCKIPSD, GDPD1, FBXO6, ZNF234, BRAP, SGTB, COQ2,
LAMB2, MRPS2, ZNF266, KCNJ11, LMBR1L, ZNF772, VIRMA, PCDHAC1, RNASE4, ZNF814, SMTNL2, RPP14, DDX27, NDST2, RPS15, PPA2, KIFAP3, SLC36A1, PRPF18, TPPP3, STIP1, PCDHB12, RAB11FIP2, SEPTIN2, FAM47E-STBD1,
MAPK8IP3, TMEM223, SETDB1, RMDN1, GUSBP4, MED28, MAN2B2, SFI1, TTPAL, ADSS2, CAV1, NOMO3, GPX4, ARMCX5-GPRASP2, ISOC1, P4HA1, MAP4K5, MIR330, CSDE1, AP4B1, DIAPH2, ANTKMT, B4GALT1, CBR4, RRS1,
UBA6, NKAP, PRSS30P, COG8, SNX17, CUL5, SLC25A4, CDK15, BNC2, EMP2, DAPK3, MREG, CASTOR3P, HMGB3P1, KAT2B, PGAP3, LINC00466, AGFG1, ARL2-SNX15, SLC2A11, TMEM68, CADM1, MMP10, CNPY2, CREB3L4,
RBM18, MED4, EHD1, TMED3, ARB2A, AQR, WRNIP1, H1-1, PRKCG, LRP10, RSL24D1, KIZ, NPPC, PXYLP1, ATAD1, SELENOV, LINC00254, PSMD10, RAB1A, ZNF503-AS2, TADA1, CNNM3, CATSPERT, SYTL2, TNFRSF21,
CPEB3, GNPDA2, RPS28, KPNA6, OGFRL1, OXR1, SYNE2, HACL1, NDUFB7, BLOC1S5, CGB1, UNC5B, MAP3K20, ZNF22, CETN4P, CATSPER4, RPL36A, PRAME, INKA2, SLC7A11, DUSP11, GNAS, TIPRL, ACBD7, RBM43,
MYO1D, XRN2, PSD3, MYO18A, CNOT7, OTUD3, AP4E1, POMT2, METTL2A, DPY19L1, SPEF2, PIGC, IDH3G, SCO2, PLPP6, COG3, DENND4B, SAAL1, PPP6C, CALCOCO2, CALB2, FBXO42, SSRP1, TOPORS, MTIF3,
RPRM, TMC7, PNPLA4, DNAJC11, DEF8, INPP5B, TRIM61, PPAT, ITPRID2, CUZD1, PUS7L, POLR2H, RBM45, ZFYVE19, TMEM44, NUP43, RHOC, CTR9, API5, BEND3, TUFM, HTR1E, ASB8, CEP192, MRPL34,
MIR2277, CRACR2A, TOMM7, BRF2, ARIH2, MICAL3, NMUR1, GOLPH3, GGACT, MDP1, TRMT2A, RPL36, CCBE1, POU2F1, FAM50B, TOMM22, TSFM, CEP20, RORA, NOB1, BOLA3-DT, MRPL58, UTP25, MCTS1, SCRN2,
MYO5A, KREMEN2, TLE3, FSD1L, TTC33, DGAT2, ZNF221, EID1, PXDC1, C2CD4A, ZNF133, ZNRF2, TMEM208, ZSWIM8, SLC25A44, XYLB, SCFD1, PSMD6, BTC, RBBP9, ALOXE3, ZFAND5, COMMD6, RNF149, TRAPPC5,
WNK1, DPYSL3, ODAD1, RASL11B, ACBD6, ERMN, CELF5, SLC19A1, FHL2, TSLIG3C, ENOX1, CCNT1, MCM3AP-AS1, ZNF589, MIR155HG, ADSL, PCDHB10, ZNF341, DYNLT2, ZNF621, GNAI1, ZNFX1, SLC16A9, DCTN1, MIR188,
MIR4643, PCDHB2, CD82, RUNX1T1, WARS2, RETREG2, UBAP1, DTD1, ANKRD63, GLIPR1L2, GOSR1, CPT1B, SNHG7, F2R, PES1, TPGS2, CDC27, ADPRS, GDE1, BMPER, INO80D, EEF2K, NDUFAB1, RPL27A, FAM66C,
MPPED2, ZBTB8A, ADAM17, ROR1, PMEPA1, CDH11, BRMS1, WDR7, SLC37A2, GATA6, ITGB3, NAT10, WIPF2, WDFY2, BORCS5, VSTM2A, MMP19, RERG, RPL22L1, GPCPD1, SLC2A1, PCCB, SNHG11, AGAP2, CCZ1B,
PTGR2, IFT70B, KCNRG, HCG25, DLC1, PDCD2, TINF2, EPRS1, TUBGCP6, NOL9, UBR2, CYB561D1, CTPS2, TEX22, NFKBIZ, CCDC83, GPRC5A, ANKRD2, LRRN4CL, PDS5A, PNRC1, PTPRM, TOM1, KDM1A, GUK1,
NOC3L, STEAP1B, ASNS, SPATA6, ZNF205-AS1, HIBCH, NKAPP1, TRAM1, NDUFB10, SLC50A1, ASAH1, SLC30A5, NBPF10, SOAT1, VPS36, PCNA, RFC2, OSTF1, TMEM65, ZNF696, INPP5F, GREB1L, COL21A1, C1GALT1, TMEM120A,
ERMP1, C1RL, ESPL1, LRRK2, RNF220, MDH1B, TIGD4, PLEKHG4, TOMM70, PDS5B, SNRNP40, WDR5B, GAPVD1, LRIG2, SDC1, NFS1, CERCAM, CASP3, GPD1, CCDC88A, KIF21A, MATK, SNU13, PCGEM1, PCSK5,
OTUD7B, ZNF767P, CLUL1, SAE1, ACYP2, FASN, SPSB4, POFUT1, SRSF3, PPP1R9A, USP15, COQ10A, KCNT1, TNS3, PCDHGA2, HM13, ZNF565, MAP3K15, GUCY2EP, CSPP1, AMFR, PPP1R3D, TMX1, TMEM272, DRC2,
ZBTB26, SLC25A51, SYS1, RNU12, SCARNA13, PDGFD, ARMC5, PCDHGB7, SP3, PKNOX2, ZNF148, NOP10, PCDHB8, STARD7, HABP4, IPO9, LNP1, REEP5, IGF1, NDRG1, VPS37A, EIF2B4, PLA2G3, DNMT3A, PPP1R12A,
RUFY4, GEM, RRP1, SYN1, DACT1, SAMD5, HEATR5A, ZFAND4, MICALL1, NR4A3, HIF1AN, YME1L1, AFG2A, ZNF398, PTK2, SNX2, ZC3HAV1, TIAM1, HS3ST3B1, JADE2, PODNL1, CLGN, EHD2, SV2B, FBXO34,
XXYLT1, IFFO1, GTSE1, KIFC3, TTLL1, HYOU1, TSC22D3, STARD10, FGFBP2, HDAC2, NHLRC1, CRLF3, UBE2N, GHITM, ZEB2, ZNF765, MSC, RPL5, PBLD, TRIP4, BAK1, CPE, NMRAL2P, CLDN1, EEA1,
RCHY1, ZNF815P, HOMER3, TFAM, PIH1D2, ZNF417, MAST1, ITFG1, KDELR1, HSPA2, PRELID2, DHX34, LIX1, VPS4A, COL12A1, RPL36A-HNRNPH2, ARF4, MED12L, ZNF530, NRTN, MRGPRF, PARL, MARCHF5, RNF146, CT45A1,
SCAMP1, WASL, LAMC1, BCRP2, TM2D3, MINDY2, TMED1, ROM1, TFIP11, DAGLB, NEFL, FRMPD1, FTO, RPL38, IBA57, NBL1, TLE4, ABLIM3, HAUS7, CENATAC, SMPD2, GTF2F1, ZNF25, AGAP2-AS1, CDCA8,
MYBL1, TDG, FNTB, MICAL1, HSPA14, KIF26B, ZNF184, SRXN1, MDC1, DDX46, DDX50, PLEKHA8P1, ZDHHC1, VPS33A, PINK1, QDPR, IL1RAP, BCAS4, DDX47, PLRG1, ZNF611, ARIH1, MYSM1, POM121, TUBB2A,
ZCCHC9, ATN1, KYNU, UNC79, ZC3H10, MIR1281, RNLS, RNF144A, FBXO9, STYK1, HMOX1, TP53I11, GEMIN4, MRPS31, TRAF4, ZBBX, ARPP19, EXD1, ADAMTSL5, BCL2L11, ZRANB2, ZFP36L1, FCHO2, DDX6, SRGAP1,
RRP1B, ZNF100, ZNF880, TLR6, ANKRD46, TFAP4, ZNF575, LINC02389, LMBRD1, EXOG, FBXO43, IPO5, AHCY, ERLIN2, DDOST, RO60, RPL11, CCDC142, HSBP1L1, MRM1, ETF1, CARD8-AS1, CCR1, PLXNB3, TMEM116,
ELOVL7, RINT1, STX3, MIR4530, MRRF, MDM2, RALGAPA1, PIPOX, DAB2, SLC60A2, ATP5ME, UQCRH, OVCA2, RAD54B, CYRIB, LRRC36, NCOA4, IFT46, GNB1L, ESM1, ZDHHC18, ST3GAL5, VPS8, NTRK2, CHEK2,
KRTAP1-1, EID2, BAX, CTPS1, EIPR1, WFDC10A, CIDECP1, ATP1A1, DYNLT5, ESYT2, DPH2, PKN3, CATSPERG, ERI1, RAB21, PF4V1, LIN7B, ZNF354A, PRR16, RPS29, CLSTN2, CSTF3, TALDO1, TPD52L1, GAB1,
MEAF6, ZC3H7A, CLTB, HERPUD2, CALR3, PCDHGA12, PPIF, AAMP, ZBED11, ADCY1, POLR1H, YARS2, MBTPS2, GOLM2, EIF3G, CFAP251, PMS2P5, TMEM192, SSBP1, SNCB, MIR137, NEDD4, ZNF33A, UNC13B, FTSJ3,
MAP2, POLR2J3, N4BP2, GRIN3B, SNHG20, SEMA3E, UQCRC1, ITGA6, NAXE, ZNF783, MALL, GSPT1, OPA1, MTG1, LEO1, STK17B, CHMP4A, ZCCHC4, TRIP11, DNM1, GPSM2, BACH2, CD2AP, TLL2, SLC25A18,
USP25, VTN, INTS9, TUBE1, CGB2, ZNF197, BDH2, NHEJ1, BLOC1S2, EIF4E1B, IER3IP1, VPS33B, SRRM3, DMRT2, HMGN3, POLR2J4, SREK1IP1, GMPS, FGD6, CREG2, IFT38, AAAS, PPM1F, SNORD50A, ALG13,
NAAA, LMO1, CCNI, CLUHP3, MINDY3, CNNM1, CRBN, TAF13, CPSF1, TNFRSF10B, XKR5, VPS18, KBTBD2, STEAP2, BICRA, KCNH1, SLC25A48, RAB24, BCKDHB, NRF1, TMEM106A, NUDT6, NOAZFP, MAMLD1, FAM124A,
OCRL, HDAC6, DNAJB4, FAM43A, SYCE3, CARS2, GAL3ST4, OR2L13, CDKN2B-AS1, ZC4H2, PMPCB, PALM3, ZNF138, UNC50, RPL24, FYN, TMED8, SNRPD1, GPBAR1, USP38, RNF43, NOD1, AGBL3, SLC16A14, PSME2,
NUP98, ZNF883, BMPR1B, SLC35G1, SGTA, TNNT3, SPRYD4, SPOCK1, PLPP3, GALK2, DAGLA, PCNX1, CHGB, BOLA3, COQ10B, NFKBIA, NDUFA7, CD24, ECI1, GPR160, TOMM20L, NDUFB3, SCG2, RPL10A, VGLL2,
TCTN3, FOXA3, MAT2B, ZNF746, HTR7, TBC1D12, SLC35B4, FUZ, NR2C1, ZNF627, MIR22, TSSK3, CAB39L, RPIA, GYS1, LIMA1, CMTM4, ARPC1A, POLH, UBOX5, TTC5, RSPH3, PRDX5, CREB1, MTHFD1L,
CNTN5, CREM, CRY1, CTU1, MTDH, RASGEF1C, GALNT16, RUBCN, ZNF641, LENG1, NDUFAF4, KAT6B, USP2, CES3, NCOA3, NLE1, NEK5, TRIM59, RSPO3, FBXO4, FBXO7, PRELID1, SLC31A2, HSF2, THRB,
PTPN18, PANK2, B3GAT3, CHMP6, SLC25A6, JMY, SLC6A17, CALCRL, MLLT10P1, RPL29, CSK, RPP40, STEAP1, POLR2C, CEP57L1, LCAT, ZFC3H1, HYCC2, STAT1, AXIN1, CCDC80, ANP32B, SLC25A38, COIL, ENPP4,
TRAM1L1, SEMA3C, BLM, MIR1322, MARCHF8, NOL7, KLHL27, MT1DP, ATP6V1C1, METTL2B, MRPL17, TWSG1, SLC44A3, MLNR, ALKBH2, SLC46A3, CCSER2, PRDM1, ILK, OXTR, PIKFYVE, INSYN2B, IFRD2, RBBP6, RAB11A,
SCARA5, TBPL2, ALKBH5, GSTA4, PIN1, FXR1, TSSK6, LPAR1, NABP2, HCG11, TBL2, BIRC2, CLU, FLRT2, PAIP2, TMEM18, RRP8, COCH, CIB2, GTF2H2C, ZBED8L, TMT1B, FBXL8, PCGF5, PSMD9,
AKR1A1, CFAP58, PHLDA1, SMCP, GATAD1, RHOJ, NUDCD2, GLIS3, SRSF10, RPLP0, SMARCD1, IRAG1-AS1, CKAP2, SCN2A, ZDHHC6, GUSBP1, PXDNL, SLC5A10, LRRC8C-DT, GLUD2, NDUFA8, SLC25A21, RYBP, ARV1, FOXO1,
PAFAH2, NANP, ATP6V1D, GPKOW, CAB39, UBE3D, DMAP1, MIR449C, EID2B, NSMCE4A, VPS37D, PCDHB7, SOX13, ZNF593, SNORD42B, TGS1, MND1, NF2, CISD3, GPBP1, MB, RNF39, CALHM5, ABHD8, PCDH15,
THUMPD1, BAIAP2, UHRF2, ANO3, PDLIM1, FNIP1, RP9, R3HCC1, FNDC1, EP400, FLRT3, KY, FAM8A1, AK5, IFITM2, ATP10D, ZBTB33, LINC00526, ACAD10, MESTIT1, IL12A, ZDHHC5, NFASC, ALG10, SOCS4,
FAM162A, DNLZ, HECTD2, ANKRD20A11P, KAT5, OMA1, KLF7, ANKRD18DP, ZC3H12D, RADIL, ARSA, ART1, TCN2, MRPL40, FAM161B, ZNF280A, TRAPPC6B, MAML2, MUSK, HSF2BP, SRSF4, ABCC10, SLC38A4, UBAC1, SLC14A2,
EVC, POLR3A, WDR70, DIRC3, NOL11, CDC123, DPP9, YTHDC2
